Organism: Homo sapiens
Source: Harmonizome dataset GO Molecular Function Annotations 2023
Set type: molecular function
Association: gene-molecular function associations from curated gene annotations
Measurement: association by literature curation

Genes (40):
BRSK2, PPP2CA, PPP2CB, EP300, TAOK1, HSP90AA1, CLU, MAP2, STUB1, SNCA, MARK4, DYRK1A, TAOK2, HDAC6, MARK3, BAG2, PICALM, BIN1, TTBK2, PIN1, PRKAA1, SMAD2, MAP1A, S100B, GSK3B,
TTBK1, DCTN1, MARK2, APOE, HSP90AB1, BRSK1, FYN, GSK3A, MARK1, PPP5C, CDK5, LGMN, ROCK2, ACTB, ROCK1

Gene set: tau protein binding
Interacting selectively and non-covalently with tau protein. tau is a microtubule-associated protein, implicated in Alzheimer's disease, Down Syndrome and ALS. (Gene Ontology, GO_0048156)
Link: http://amigo.geneontology.org/amigo/term/GO:0048156
